Organism: Mus musculus
Source: Gene Ontology annotations
Aspect: molecular function
Evidence codes: IBA biological aspect of ancestor; IEA electronic annotation; IPI physical interaction; ISO sequence orthology

Genes annotated directly (8):
- Ampd1 (adenosine monophosphate deaminase 1): enables, ISO
- Axl (AXL receptor tyrosine kinase): enables, ISO
- Coro1a (coronin, actin binding protein 1A): enables, IEA; ISO
- Mybpc3 (myosin binding protein C, cardiac): enables, IPI with Myh6 (has input Myh6) PMID:17075052; ISO
- Myl12b: enables, IPI with Myo19 (has input Myo19) PMID:24825904; IBA
- Myl9 (myosin, light polypeptide 9, regulatory): enables, IPI with Myo19 (has input Myo19) PMID:24825904; IBA
- Nkd2 (naked cuticle 2): enables, IEA; ISO
- Pdlim2 (PDZ and LIM domain 2): enables, ISO

Further genes annotated to more specific terms (5):
- Calml4 (calmodulin-like 4)
- Limch1 (LIM and calponin homology domains 1)
- Sptbn5 (spectrin beta, non-erythrocytic 5)
- Stx1a (syntaxin 1A (brain))
- Ush1c (USH1 protein network component harmonin)

GO term: myosin heavy chain binding
Binding to a heavy chain of a myosin complex.
Identifier: GO:0032036
Parent terms: is a myosin binding
Child terms with annotated genes: myosin head/neck binding (3); myosin tail binding (2); myosin II heavy chain binding (1)
